ESR2 (estrogen receptor 2)
Homo sapiens, ChEA3 tissue library, cervix

Content: genes co-expressed with the factor in samples of this tissue

Co-expressed genes (299):
PROX2, ACSM2A, RGSL1, ULK4, NPAP1, CTD-2311M21.2, SYCP1, DCHS2, WHAMMP2, INO80D, ZNF471, MACROD2, HSD17B2, BMS1P1, TTN, PDZD9, DUXAP9, CECR7, GADL1, B4GALNT2, TMEM236, BMS1P22, CAPS2, TEX9, SHC4,
RP11-453N18.1, ZC3H12B, B3GALT2, SLC22A25, ANKRD36C, CTD-2026D20.3, ZNF280D, EFHC1, APOL4, RP11-1023L17.1, UNC80, NFAT5, RP11-124L9.2, SMG1P7, RP11-114M5.1, LRP2BP, IGFL4, RP11-646I6.3, TMEM161B, TIMM23B, INTU, GPATCH2L, ITPRID1, ADAM32, ERVW-1,
SMG1P1, RABGAP1L, CFL1P1, ACOT11, DDHD1, GUSBP2, C12orf76, LRIG2, RBBP4P1, CYP46A1, TRGV5, TANGO6, ABAT, CATSPERB, SMAD2, RP1-274L7.4, RP11-807E13.2, CXCR3, ATP10B, AP000347.2, TIGD1, FGF13, SBF2, RP11-9J18.1, UTS2B,
ZNF814, WHAMMP3, CLMN, LCOR, POTEC, CSPG4P12, AP002962.1, ANKRD36, GSTM2, GUSBP1, FLRT1, PCDHA4, RP11-124L9.1, WRN, L3MBTL1, DIPK2B, ZNF562, ZNF780A, CYB5R5, SRGAP2, ZNF611, EEF1A1P4, PTEN, AVL9, RBKS,
MMS22L, RPL21P110, RANBP17, OPHN1, TRAPPC3L, NOPCHAP1, RP11-33B1.1, TOGARAM2, APELA, CTD-2036J7.1, TACR1, TANC2, CMKLR1, FAM228B, HELLS, RPAP2, GUSBP4, XYLB, AP000925.2, KNOP1P2, SHPRH, RALGPS1, ARHGAP11B, CACNB4, ESYT3,
RPSAP51, CYP21A2, FRK, TNR, CFAP69, ZNF442, RP11-726G1.1, BCLAF3, SCAI, SLC25A16, RP11-470B22.1, RPL23AP74, SPDYE5, BX004987.1, LINC00680, CDC42P1, BZW1P1, CCDC122, TPCN2, MCTP2, SMG1, NBPF11, VPS13B, CCDC144A, POU5F2,
SRGAP1, KIAA0825, MTHFD1P1, KIR3DX1, XRRA1, YAF2, AGO2, OVOS2P, HAPSTR1, PUS7L, RGS22, RP11-1264N5.1, MAPKAPK5, AP004289.1, SMG1P5, AC016549.1, GARNL3, ANKRD20A1, EDRF1, TMEM182, CASP8AP2, ORC4, GAPDHP39, DOCK5, PFN1P2,
SPDYE1, RP11-793H13.12, TAF1, ERVFRD-1, CCDC144BP, RP11-420K10.1, AGO3, WTIP, CR848007.2, FAM204BP, RP3-472M2.2, CEP192, CFLAR, ST13P11, PACRG, RP11-317B17.4, CTC-527H23.1, KCTD4, ANKRD20A3P, ZNF37BP, RP11-173G21.1, YPEL4, MAP3K15, PSMD10P1, ZNF81,
RP11-767L7.1, TAS2R18P, TTC28, CD38, NANOGP1, NFE2L3, ERCC6L2, PCCA, CD72, CYP19A1, YES1P1, GVQW1, MARK2P8, AC092881.1, PDE10A, SYNE2, NPHP3, ZNF841, CLASP2, ONECUT3, CCDC169, MIPOL1, SULT1B1, KYNU, NAV2,
FAR2P3, SCAND2P, HTR3E, HSP90AB4P, CLN5, REV3L, SIAH1, PAPLN, OMD, ZNF519, UBA52P8, RP11-176H8.1, GTF3AP2, MLYCD, PHB1P19, RGPD8, NDUFA9P1, RPL31P7, MORC4, RPL23AP86, SFT2D2, LCORL, SNX18P10, HMBOX1, AC090286.2,
ARID1B, POLQ, POLR1HASP, SHISAL2A, RP11-252A24.2, EFCAB6, AC024560.3, SFXN2, SLC71A3P, NCOR1, SMG1P6, SORBS2, TXNP4, TMEM45A, LRRC37A14P, CLPS, WNT2B, ANKRD36BP2, NXNL2, ST13P19, FAM241A, USP34, HNRNPA1P68, BLK, INPP5B,
BLOC1S6, RP5-1021I20.4, ANKRD18A, ZNF75D, ZNF529, ARID2, GNRH1, LDHAL6B, DDX18P5, GIMAP6, MYLK3, MTO1, TAS2R30, DMXL2, RP11-456J20.1, RP11-98J23.1, BIRC6, DDX18P1, SULT1C5P, RPS18P1, GLYATL1, L3HYPDH, SREK1, CYB5R4
